Organism: Homo sapiens
Source: Enrichr library Transcription Factor PPIs
Set type: proteins that physically interact with the named protein or belong to its complex

Genes (263):
POU5F1, NR2F1, TERT, FEZF1, ABL1, HNF4A, PPARG, SUB1, PRKCZ, SF3A1, PRKDC, GATA3, SYK, TAF4, ARNT, NCOR2, NAP1L1, GTF2B, CSNK2A2, ESRRB, EXOSC10, RELA, GATA6, CEBPB, FKBP15,
MEF2C, GABPA, REL, MAPK8, SHC1, CTCFL, PHC2, PSIP1, MYH10, BCL11B, AR, TPM2, RSF1, AHR, S1PR1, TUBB3, CCNA1, PFDN5, MYH7B, CTBP1, RUNX1, TNFRSF11A, EP300, NR0B1, BRCA1,
DROSHA, BTD, MYO6, ODF2, BAHD1, CASP6, NFYA, STAT3, ZBTB16, SOX10, DCAF6, COL3A1, PPP1R13L, ACTG1, RARA, SENP6, ATR, SRY, REST, SRRT, PLEC, TPM3, MIER1, IFI16, CDK1,
NFYC, TP53, CASP7, VIM, DES, MYH11, MYL6B, ASH2L, EGR1, MEIS2, NCK1, ANXA2, PML, CHD3, HDAC4, FGFR1OP2, CSNK2A1, MYH9, MAPK1, HIF1A, EPAS1, SFPQ, SRC, DDX3X, RAD51,
SMARCA4, NUCLEOLIN, HSPA8, HTT, POU2F1, SMARCC1, KLF4, SP3, TPM4, DNMT1, NCOR1, YY1, MYC, BHLHE41, RBBP4, E2F3, NR5A1, CREB1, ZBTB7B, CALM1, SNURF, TPM1, RBL1, CCNB1, HSPA9,
TLX3, SRF, MYOD1, TUBB4A, MYL3, HINT1, NANOG, AATF, NFKB2, CNTLN, BCL6, MYH14, TBP, IL1B, MYL9, KLF6, E2F2, CCNA2, MEF2D, ARHGAP21, SMARCC2, SKP2, NFYB, HDAC1, PARP1,
LMO2, CDK4, TIMELESS, SUMO1, DDX5, VHL, JUN, TUBA1B, FYN, LUZP1, KIF1A, MSX1, DLX4, SMAD4, TAT, GATA4, DMPK, HDAC3, CREBBP, MYCN, SREBF2, LDB1, UBC, MAN1A2, CRX,
ESR1, GRB2, MYO1C, SIN3A, PSMC5, ATF6, GATA1, HMGA1, HDAC2, ESR2, ESRRG, PHOX2A, ACTC1, OGT, PRKCD, HSP90AA1, HBZ, UTRN, NOS3, SMAD3, TPI1, KLF10, PER3, MYOG, MTREX,
CDC42BPB, CD2, SP4, PTPA, SREBF1, PPIG, CCND1, RB1, LMO7, CBX5, CDK2, YBX1, MYO1B, DBN1, USP39, BRCA2, MNAT1, PURA, ZBTB7A, MECP2, BTRC, SOX8, ETS1, RXRA, HOXC11,
BCOR, ATF7IP, CRK, MYO1E, HLTF, TTN, CASP3, ATF7IP2, TAL1, ESRRA, TBX21, KLF9, ELF1, NR2E1, SMAD2, NTRK1, OSBP, NFKB1, PGR, FHL1, MAPK3, E2F1, POGZ, MYL12A, CAPZB,
MAPK11, CDKN2A, MAPK14, ATM, RNF19A, ACTBL2, NGFR, RNF4, HCFC1, TFAP4, POTEE, NEB, GBP1

Gene list: SP1
